# RELA (RELA proto-oncogene, NF-kB subunit) (part 9 of 15)

Organism: Homo sapiens
Source: GTRD 20.06
Method: at least one ChIP-seq meta-cluster of the factor in the promoter, -1000 to +100 bp from the transcription start site

Bound genes, continued:
ENSG00000282381, ENSG00000282413, ENSG00000282432, ENSG00000282501, ENSG00000282502, ENSG00000282527, ENSG00000282682, ENSG00000282697, ENSG00000282718, ENSG00000282728, ENSG00000282774, ENSG00000282827, ENSG00000282836, ENSG00000282840, ENSG00000282842, ENSG00000282852, ENSG00000282870, ENSG00000282897, ENSG00000282907, ENSG00000282922, ENSG00000282933, ENSG00000282940, ENSG00000282943, ENSG00000282968, ENSG00000282975,
ENSG00000282988, ENSG00000282995, ENSG00000282996, ENSG00000283000, ENSG00000283010, ENSG00000283023, ENSG00000283052, ENSG00000283057, ENSG00000283064, ENSG00000283084, ENSG00000283117, ENSG00000283138, ENSG00000283141, ENSG00000283142, ENSG00000283143, ENSG00000283147, ENSG00000283151, ENSG00000283155, ENSG00000283156, ENSG00000283162, ENSG00000283171, ENSG00000283179, ENSG00000283182, ENSG00000283186, ENSG00000283187,
ENSG00000283189, ENSG00000283196, ENSG00000283201, ENSG00000283202, ENSG00000283208, ENSG00000283214, ENSG00000283220, ENSG00000283221, ENSG00000283224, ENSG00000283228, ENSG00000283229, ENSG00000283233, ENSG00000283234, ENSG00000283241, ENSG00000283245, ENSG00000283246, ENSG00000283251, ENSG00000283253, ENSG00000283257, ENSG00000283263, ENSG00000283265, ENSG00000283266, ENSG00000283269, ENSG00000283270, ENSG00000283277,
ENSG00000283294, ENSG00000283299, ENSG00000283312, ENSG00000283316, ENSG00000283321, ENSG00000283332, ENSG00000283338, ENSG00000283352, ENSG00000283366, ENSG00000283367, ENSG00000283369, ENSG00000283382, ENSG00000283393, ENSG00000283396, ENSG00000283402, ENSG00000283403, ENSG00000283411, ENSG00000283421, ENSG00000283430, ENSG00000283440, ENSG00000283445, ENSG00000283451, ENSG00000283452, ENSG00000283460, ENSG00000283467,
ENSG00000283472, ENSG00000283483, ENSG00000283485, ENSG00000283491, ENSG00000283511, ENSG00000283515, ENSG00000283518, ENSG00000283525, ENSG00000283528, ENSG00000283529, ENSG00000283533, ENSG00000283549, ENSG00000283553, ENSG00000283557, ENSG00000283563, ENSG00000283577, ENSG00000283580, ENSG00000283584, ENSG00000283587, ENSG00000283590, ENSG00000283602, ENSG00000283618, ENSG00000283619, ENSG00000283625, ENSG00000283627,
ENSG00000283635, ENSG00000283669, ENSG00000283679, ENTPD1, ENTPD1-AS1, ENTPD2, ENTPD3, ENTPD3-AS1, ENTPD4, ENTPD5, ENTPD6, ENTPD7, ENTPD8, ENTR1, ENTREP1, ENTREP2, ENTREP3, ENY2, EOGT, EOLA1, EOLA1-DT, EOLA2, EOLA2-DT, EOMES, EP300,
EP300-AS1, EP400, EP400P1, EPAS1, EPB41, EPB41L1, EPB41L2, EPB41L3, EPB41L4A, EPB41L4A-DT, EPB41L4B, EPB41L5, EPB42, EPC1, EPC1-AS1, EPC2, EPCAM, EPCIP, EPCIP-AS1, EPDR1, EPG5, EPGN, EPHA1, EPHA10, EPHA2,
EPHA3, EPHA4, EPHA5, EPHA5-AS1, EPHA6, EPHA7, EPHA8, EPHB1, EPHB2, EPHB3, EPHB4, EPHB6, EPHX1, EPHX2, EPHX3, EPHX4, EPIC1, EPIST, EPM2A, EPM2A-DT, EPM2AIP1, EPN1, EPN2, EPN2-AS1, EPN3,
EPO, EPOP, EPOR, EPPIN, EPPK1, EPRS1, EPS15, EPS15-AS1, EPS15L1, EPS8, EPS8L1, EPS8L2, EPS8L3, EPSTI1, EPX, ERAL1, ERAP1, ERAP2, ERBB2, ERBB3, ERBB4, ERBIN, ERC1, ERC2, ERCC1,
ERCC2, ERCC3, ERCC4, ERCC5, ERCC6, ERCC6L, ERCC6L2, ERCC6L2-AS1, ERCC8, EREG, ERF, ERFE, ERFL, ERG, ERG28, ERGIC1, ERGIC2, ERGIC3, ERH, ERI1, ERI2, ERI3, ERI3-IT1, ERICH1, ERICH2,
ERICH3, ERICH3-AS1, ERICH5, ERICH6, ERICH6-AS1, ERICH6B, ERLEC1, ERLIN1, ERLIN2, ERLN, ERLNC1, ERMAP, ERMARD, ERMN, ERMP1, ERN1, ERO1A, ERO1B, ERP27, ERP29, ERP44, ERRFI1, ERV3-1, ERVFRD-1, ERVH48-1,
ERVK3-1, ERVMER34-1, ERVW-1, ESAM, ESAM-AS1, ESCO1, ESCO2, ESD, ESF1, ESM1, ESPL1, ESPN, ESPNL, ESR1, ESR2, ESRP1, ESRP2, ESRRA, ESRRB, ESRRG, ESS2, ESYT1, ESYT2, ESYT3, ETAA1,
ETF1, ETFA, ETFB, ETFBKMT, ETFDH, ETFRF1, ETHE1, ETNK1, ETNK1-DT, ETNK2, ETNPPL, ETS1, ETS1-AS1, ETS2, ETV1, ETV2, ETV3, ETV3L, ETV4, ETV5, ETV5-AS1, ETV6, ETV7, EVA1A, EVA1A-AS,
EVA1B, EVA1C, EVC, EVC2, EVI2A, EVI2B, EVI5, EVI5L, EVL, EVPL, EVPLL, EVX1, EVX1-AS, EVX2, EWSAT1, EWSR1, EXD1, EXD2, EXD3, EXO1, EXO5, EXOC1, EXOC1L, EXOC2, EXOC3,
EXOC3L1, EXOC3L2, EXOC3L4, EXOC4, EXOC5, EXOC5P1, EXOC6, EXOC6B, EXOC7, EXOC8, EXOG, EXOSC1, EXOSC10, EXOSC2, EXOSC3, EXOSC4, EXOSC5, EXOSC6, EXOSC7, EXOSC8, EXOSC8P1, EXOSC9, EXPH5, EXT1, EXT2,
EXTL1, EXTL2, EXTL3, EXTL3-AS1, EYA1, EYA2, EYA2-AS1, EYA3, EYA4, EYS, EZH1, EZH2, EZR, EZR-AS1, F11, F11-AS1, F11R, F12, F13A1, F2, F2R, F2RL1, F2RL2, F2RL3, F3,
F5, F7, F8, FA2H, FAABTP, FAAH, FAAH2, FAAP100, FAAP20, FAAP24, FABP12, FABP2, FABP3, FABP4, FABP5, FABP5P3, FABP5P5, FABP5P6, FABP6, FABP9, FADD, FADS1, FADS2, FADS3, FADS6,
FAF1, FAF2, FAH, FAHD1, FAHD2A, FAHD2B, FAIM, FAIM2, FALEC, FAM107A, FAM107B, FAM110A, FAM110B, FAM110C, FAM111A, FAM111A-DT, FAM111B, FAM114A1, FAM114A2, FAM117A, FAM117B, FAM120A, FAM120AOS, FAM120B, FAM120C,
FAM124A, FAM124B, FAM131A, FAM131B, FAM131B-AS2, FAM131C, FAM131C2P, FAM133A, FAM133B, FAM133EP, FAM133FP, FAM133GP, FAM135A, FAM135A-AS1, FAM135B, FAM138B, FAM13A, FAM13B, FAM13C, FAM149A, FAM149B1, FAM149DP, FAM151A, FAM151AP1, FAM151B,
FAM151B-DT, FAM153A, FAM156A, FAM157A, FAM157D, FAM161A, FAM161B, FAM162A, FAM163A, FAM163B, FAM167A, FAM167A-AS1, FAM167B, FAM168A, FAM168B, FAM169A, FAM169BP, FAM170A, FAM170B, FAM170B-AS1, FAM171A1, FAM171A2, FAM171B, FAM174A, FAM174A-DT,
FAM174B, FAM174C, FAM177B, FAM178B, FAM180A, FAM181A, FAM181A-AS1, FAM181B, FAM184A, FAM184B, FAM185A, FAM186A, FAM186B, FAM187A, FAM187B2P, FAM193A, FAM193B, FAM199X, FAM204A, FAM204CP, FAM209A, FAM20A, FAM20B, FAM20C, FAM216A,
FAM216B, FAM217A, FAM217B, FAM218A, FAM219A, FAM219B, FAM21EP, FAM220A, FAM221A, FAM221B, FAM222A, FAM222A-AS1, FAM222B, FAM225A, FAM225B, FAM227A, FAM227B, FAM228B, FAM229A, FAM229B, FAM230J, FAM234A, FAM234B, FAM237B, FAM239C,
FAM240A, FAM240C, FAM241A, FAM241B, FAM242A, FAM242D, FAM24B, FAM25EP, FAM25G, FAM27C, FAM30A, FAM32A, FAM3A, FAM3B, FAM3C, FAM3D, FAM3D-AS1, FAM43A, FAM43B, FAM47A, FAM47C, FAM47E, FAM47E-STBD1, FAM50A, FAM50B,
FAM53A, FAM53B, FAM53B-AS1, FAM66B, FAM66C, FAM74A3, FAM76A, FAM76B, FAM78A, FAM78B, FAM81A, FAM81B, FAM86B1, FAM86B2, FAM86B3P, FAM86C1P, FAM86C2P, FAM86DP, FAM86EP, FAM86FP, FAM86GP, FAM86HP, FAM86JP, FAM86KP, FAM86MP,
FAM87A, FAM87B, FAM88B, FAM89A, FAM89B, FAM8A1, FAM90A1, FAM91A1, FAM99B, FAM9A, FAM9B, FAM9C, FAN1, FANCA, FANCB, FANCD2, FANCD2OS, FANCD2P2, FANCE, FANCG, FANCI, FANCL, FANCM, FANK1, FANK1-AS1,
FAP, FAR1, FAR2, FAR2-AS1, FAR2P1, FAR2P2, FAR2P3, FARP1, FARP2, FARS2, FARS2-AS1, FARS2-AS2, FARSA, FARSA-AS1, FARSB, FAS, FASLG, FASN, FASTK, FASTKD1, FASTKD2, FASTKD3, FASTKD4, FASTKD5, FAT1,
FAT2, FAT3, FAT4, FAU, FAUP3, FAUP4, FAXC, FAXDC2, FBF1, FBH1, FBL, FBLIM1, FBLL1, FBLN1, FBLN2, FBLN5, FBLN7, FBN1, FBN1-DT, FBN2, FBN3, FBP1, FBP2, FBP2P1, FBRS,
FBRSL1, FBXL12, FBXL13, FBXL14, FBXL15, FBXL16, FBXL17, FBXL18, FBXL19, FBXL19-AS1, FBXL2, FBXL20, FBXL22, FBXL3, FBXL4, FBXL5, FBXL6, FBXL7, FBXL8, FBXL9P, FBXO10, FBXO11, FBXO15, FBXO16, FBXO17,
FBXO2, FBXO21, FBXO22, FBXO24, FBXO25, FBXO27, FBXO28, FBXO3, FBXO30, FBXO31, FBXO32, FBXO33, FBXO34, FBXO34-AS1, FBXO36, FBXO38, FBXO39, FBXO4, FBXO40, FBXO41, FBXO42, FBXO43, FBXO44, FBXO45, FBXO46,
FBXO47, FBXO48, FBXO5, FBXO6, FBXO7, FBXO8, FBXO9, FBXW11, FBXW11P1, FBXW12, FBXW2, FBXW4, FBXW5, FBXW7, FBXW8, FBXW9, FCAMR, FCAR, FCER1A, FCER1G, FCER2, FCF1, FCF1P10, FCGR1A, FCGR1BP,
FCGR1CP, FCGR2A, FCGR3A, FCGR3B, FCGRT, FCHO1, FCHO2, FCHSD1, FCHSD2, FCMR, FCN1, FCN3, FCRL1, FCRL2, FCRL3, FCRL3-AS1, FCRL4, FCRL5, FCRL6, FCRLA, FCRLB, FCSK, FDCSP, FDFT1, FDPS,
FDPSP7, FDPSP8, FDPSP9, FDX1, FDX2, FDXACB1, FDXR, FECH, FEM1A, FEM1AP2, FEM1AP3, FEM1B, FEM1C, FEN1, FENDRR, FER, FER1L4, FER1L5, FER1L6, FER1L6-AS1, FERD3L, FERMT1, FERMT2, FERMT3, FERRY3,
FES, FETUB, FEV, FEZ2, FEZF1, FEZF1-AS1, FEZF2, FFAR1, FFAR2, FFAR3, FFAR4, FGA, FGD1, FGD2, FGD3, FGD4, FGD5, FGD5-AS1, FGD6, FGF1, FGF10, FGF10-AS1, FGF11, FGF12, FGF12-AS1,
FGF12-AS2, FGF13, FGF13-AS1, FGF14, FGF14-AS2, FGF14-IT1, FGF16, FGF17, FGF18, FGF19, FGF2, FGF20, FGF21, FGF22, FGF23, FGF3, FGF5, FGF6, FGF7, FGF8, FGF9, FGFBP2, FGFBP3, FGFBP3-AS1, FGFR1,
FGFR1OP2, FGFR2, FGFR3, FGFR3P3, FGFR3P4, FGFR3P6, FGFR4, FGFRL1, FGG, FGGY, FGL1, FGL2, FGR, FH, FHAD1, FHDC1, FHIP1A, FHIP1A-DT, FHIP1B, FHIP2A, FHIP2B, FHIT, FHL1, FHL1P1, FHL2,
FHL3, FHOD1, FHOD3, FIBCD1, FIBIN, FIBP, FICD, FIG4, FIGLA, FIGN, FIGNL1, FIGNL2-DT, FILIP1, FILIP1L, FIMP1, FIP1L1, FIRRE, FIRRM, FIS1, FITM1, FITM2, FIZ1, FJX1, FKBP10, FKBP11,
FKBP14, FKBP15, FKBP1A, FKBP1B, FKBP1C, FKBP2, FKBP3, FKBP4, FKBP5, FKBP6, FKBP6P1, FKBP7, FKBP8, FKBP9, FKBP9P1, FKBPL, FKRP, FKTN, FKTN-AS1, FLACC1, FLAD1, FLCN, FLG-AS1, FLI1, FLII,
FLJ12825, FLJ13224, FLJ20712, FLJ30679, FLJ33534, FLJ38576, FLJ40288, FLJ42393, FLJ46284, FLNA, FLNB, FLNB-AS1, FLNC, FLNC-AS1, FLOT1, FLOT2, FLRT1, FLRT2, FLRT2-AS1, FLRT3, FLT1, FLT1P1, FLT3, FLT3LG, FLT4,
FLVCR1, FLVCR1-DT, FLVCR2, FLYWCH1, FLYWCH1P1, FLYWCH2, FMC1, FMC1-LUC7L2, FMN1, FMN2, FMNL1, FMNL1-AS1, FMNL2, FMNL3, FMO1, FMO2, FMO4, FMO5, FMO6P, FMO7P, FMO8P, FMO9P, FMOD, FMR1, FMR1-AS1,
FMR1NB, FN1, FN3K, FN3KRP, FNBP1, FNBP1L, FNBP4, FNDC1, FNDC1-AS1, FNDC1-IT1, FNDC10, FNDC11, FNDC3A, FNDC3B, FNDC4, FNDC5, FNDC7, FNIP1, FNIP2, FNTA, FNTB, FO704657.1, FOCAD, FOCAD-AS1, FOLH1,
FOLR1, FOLR1-AS1, FOLR2, FOLR3, FOLR3P1, FOS, FOSB, FOSL1, FOSL2, FOSL2-AS1, FOXA1, FOXA2, FOXA3, FOXB1, FOXC1, FOXC2, FOXD1, FOXD2, FOXD2-AS1, FOXD3, FOXD3-AS1, FOXE3, FOXF1, FOXF2, FOXF2-DT,
FOXG1, FOXH1, FOXI1, FOXI2, FOXJ1, FOXJ2, FOXJ3, FOXK1, FOXK2, FOXL1, FOXL2, FOXL2NB, FOXM1, FOXN1, FOXN2, FOXN3, FOXN3-AS1, FOXN3-AS2, FOXN3P1, FOXN4, FOXO1, FOXO1B, FOXO3, FOXO4, FOXP1,
FOXP2, FOXP3, FOXP4, FOXP4-AS1, FOXQ1, FOXR1, FOXRED1, FOXRED2, FOXS1, FP325332.1, FP565171.1, FPGS, FPGT, FPGT-TNNI3K, FPR1, FPR2, FPR3, FRA10AC1, FRAS1, FRAT1, FRAT2, FREM1, FREM2, FREM3, FREY1,
FRG1, FRG1-DT, FRG1BP, FRG1CP, FRG1FP, FRG1HP, FRG1JP, FRG2KP, FRK, FRMD1, FRMD3, FRMD3-AS1, FRMD4A, FRMD4B, FRMD5, FRMD6, FRMD6-AS1, FRMD7, FRMD8, FRMPD1, FRMPD2, FRMPD4, FRRS1, FRS2, FRS3,
FRY, FRYL, FRZB, FSAF1, FSBP, FSCN1, FSCN2, FSCN3, FSD1, FSD1L, FSD2, FSHR, FSIP1, FSIP2, FST, FSTL1, FSTL3, FSTL4, FSTL5, FTCD, FTCDNL1, FTH1, FTH1P10, FTH1P22, FTH1P25,
FTH1P29, FTH1P6, FTH1P9, FTHL17, FTL, FTLP12, FTLP16, FTLP20, FTLP8, FTO, FTSJ1, FTSJ3, FTX, FUBP1, FUBP3, FUCA1, FUCA2, FUNDC1, FUNDC2, FUOM, FURIN, FUS, FUT1, FUT2, FUT3,
FUT4, FUT5, FUT6, FUT7, FUT8, FUT9, FUZ, FXN, FXNP2, FXR1, FXR2, FXYD1, FXYD2, FXYD3, FXYD4, FXYD5, FXYD6, FXYD6-AS1, FXYD7, FYB1, FYB2, FYCO1, FYN, FYRD1, FYTTD1,
FZD1, FZD10, FZD10-AS1, FZD2, FZD3, FZD4, FZD4-DT, FZD5, FZD6, FZD7, FZD8, FZD9, FZR1, G0S2, G2E3, G2E3-AS1, G2E3P1, G3BP1, G3BP1P1, G3BP2, G6PC1, G6PC2, G6PC3, G6PD, GAA,
GAB1, GAB2, GAB3, GAB4, GABARAP, GABARAPL1, GABARAPL2, GABARAPL3, GABBR1, GABBR2, GABPA, GABPB1, GABPB2, GABRA1, GABRA2, GABRA3, GABRA4, GABRA6, GABRB1, GABRB2, GABRB3, GABRD, GABRE, GABRG3, GABRP,
GABRR2, GACAT2, GAD1, GAD2, GADD45A, GADD45B, GADD45G, GADD45GIP1, GADL1, GAGE13, GAK, GAL, GAL3ST1, GAL3ST2, GAL3ST4, GALC, GALE, GALK1, GALK2, GALM, GALNS, GALNT1, GALNT10, GALNT11, GALNT12,
GALNT13, GALNT14, GALNT15, GALNT16, GALNT17, GALNT18, GALNT18-AS1, GALNT2, GALNT3, GALNT4, GALNT6, GALNT7, GALNT7-DT, GALNT8, GALNT9, GALNTL5, GALNTL6, GALR1, GALR2, GALT, GAMT, GAN, GANAB, GANC, GAP43,
GAPDH, GAPDHP36, GAPDHP47, GAPDHP50, GAPDHP51, GAPDHP53, GAPDHP54, GAPDHP57, GAPDHP74, GAPDHS, GAPLINC, GAPT, GAPVD1, GAR1, GAR1-DT, GAREM1, GAREM2, GARIN1B, GARIN2, GARIN3P1, GARIN5A, GARIN5B, GARNL3, GARRE1, GARS1,
GART, GAS1, GAS1RR, GAS2, GAS2L1, GAS2L1P2, GAS2L2, GAS2L3, GAS5, GAS6, GAS6-DT, GAS7, GASK1A, GASK1B, GASK1B-AS1, GATA1, GATA2, GATA3, GATA3-AS1, GATA4, GATA5, GATA6, GATA6-AS1, GATAD1, GATAD2A,
GATAD2B, GATB, GATC, GATD1, GATD1-DT, GATM, GAU1, GBA1, GBA1LP, GBA2, GBA3, GBE1, GBF1, GBGT1, GBP1, GBP1P1, GBP2, GBP3, GBP4, GBP5, GBP6, GBP7, GBX1, GBX2, GBX2-AS1,
GC, GCA, GCAT, GCATP1, GCAWKR, GCC1, GCC2, GCC2-AS1, GCDH, GCFC2, GCG, GCGR, GCH1, GCHFR, GCK, GCKR, GCLC, GCLM, GCM1, GCM2, GCN1, GCNT1, GCNT2, GCNT2P1, GCNT3,
GCNT7, GCOM1, GCSAM, GCSAML, GCSH, GCSHP2, GCSHP5, GCSIR, GDA, GDAP1, GDAP1L1, GDAP2, GDE1, GDF11, GDF15, GDF2, GDF3, GDF5, GDF6, GDF7, GDF9, GDI1, GDI2, GDI2P2, GDNF,
GDPD1, GDPD3, GDPD4, GDPD5, GDPGP1, GEM, GEMIN2, GEMIN4, GEMIN5, GEMIN6, GEMIN7, GEMIN8, GEMIN8P3, GEN1, GET1, GET1P1, GET3, GET4, GFAP, GFER, GFI1, GFI1B, GFM1, GFM2, GFOD1,
GFOD2, GFOD3P, GFPT1, GFPT2, GFRA1, GFRA2, GFRA3, GFRA4, GFUS, GFY, GGA1, GGA2, GGA3, GGACT, GGCT, GGCTP1, GGCX, GGH, GGN, GGNBP2, GGPS1, GGT1, GGT5, GGT6, GGT7,
GGTA1, GGTLC1, GH1, GH2, GHDC, GHET1, GHITM, GHR, GHRHR, GHRL, GHRLOS, GID4, GID8, GIGYF1, GIGYF2, GIHCG, GIMAP1, GIMAP1-GIMAP5, GIMAP2, GIMAP3P, GIMAP4, GIMAP5, GIMAP6, GIMAP7, GIMAP8,
GIN1, GINM1, GINS1, GINS2, GINS3, GINS4, GIP, GIPC1, GIPC2, GIPR, GIRGL, GIT1, GIT2, GJA1, GJA3, GJA4, GJA5, GJB2, GJB3, GJB4, GJB5, GJB7, GJC1, GJC2, GJC3,
GJD3, GJD4, GJE1, GK, GK2, GK5, GKAP1, GKN1, GKN2, GLA, GLB1, GLB1L, GLB1L2, GLB1L3, GLCCI1, GLCE, GLDC, GLDN, GLE1, GLG1, GLI1, GLI2, GLI3, GLI4, GLIDR,
GLIPR1, GLIPR1L1, GLIPR1L2, GLIPR2, GLIS1, GLIS2, GLIS2-AS1, GLIS3, GLIS3-AS1, GLMN, GLMP, GLO1, GLOD4, GLOD5, GLP1R, GLP2R, GLRA1, GLRA2, GLRA3, GLRB, GLRX, GLRX2, GLRX3, GLRX5, GLRX5P3,
GLS, GLS2, GLT1D1, GLT8D1, GLT8D2, GLTC1, GLTP, GLTPD2, GLUD1, GLUD1P2, GLUD1P3, GLUD2, GLUL, GLULP1, GLULP4, GLULP6, GLYAT, GLYATL1, GLYATL1-AS1, GLYATL1P2, GLYATL2, GLYCTK, GLYR1, GM2A, GM2AP2,
GMCL1, GMCL1P2, GMCL2, GMDS, GMDS-DT, GMEB1, GMEB2, GMFB, GMFG, GMIP, GMNC, GMNN, GMPPA, GMPPB, GMPR, GMPR2, GMPS, GMPSP1, GNA11, GNA12, GNA13, GNA14, GNA14-AS1, GNA15, GNA15-DT,
GNAI1, GNAI2, GNAI3, GNAL, GNAO1, GNAO1-DT, GNAQ, GNAS, GNAS-AS1, GNAT1, GNAT2, GNAZ, GNB1, GNB1-DT, GNB1L, GNB2, GNB4, GNB5, GNE, GNG10, GNG11, GNG12, GNG12-AS1, GNG13, GNG2,
GNG3, GNG4, GNG5, GNG5B, GNG7, GNG8, GNGT1, GNGT2, GNL1, GNL2, GNL2P1, GNL3, GNL3L, GNLY, GNMT, GNPAT, GNPDA1, GNPDA2, GNPNAT1, GNPTAB, GNPTG, GNRH1, GNRHR2, GNS, GOLGA1,
GOLGA2, GOLGA2P11, GOLGA2P5, GOLGA3, GOLGA4, GOLGA4-AS1, GOLGA5, GOLGA6L2, GOLGA7, GOLGA7B, GOLGA7B-DT, GOLGA8A, GOLGA8B, GOLGA8M, GOLGA8R, GOLGB1, GOLIM4, GOLM1, GOLM2, GOLPH3, GOLPH3L, GOLT1A, GOLT1B, GON4L, GON7,
GOPC, GORAB, GORAB-AS1, GORASP1, GORASP2, GOSR1, GOSR2, GOT1, GOT1-DT, GOT1L1, GOT2, GOT2P7, GP1BA, GP2, GP5, GP6, GPA33, GPAA1, GPALPP1, GPAM, GPANK1, GPAT2P2, GPAT3, GPAT4, GPATCH1,
GPATCH11, GPATCH2, GPATCH2L, GPATCH3, GPATCH4, GPATCH8, GPBAR1, GPBP1, GPBP1L1, GPC1, GPC1-AS1, GPC2, GPC3, GPC4, GPC5, GPC6, GPCPD1, GPD1, GPD1L, GPD2, GPER1, GPHA2, GPHN, GPHRA, GPHRB,
GPI, GPIHBP1, GPKOW, GPLD1, GPM6A, GPM6A-AS1, GPM6B, GPN1, GPN2, GPN3, GPNMB, GPR107, GPR108, GPR12, GPR132, GPR135, GPR137, GPR137B, GPR137C, GPR141, GPR141BP, GPR143, GPR146, GPR15, GPR150,
GPR151, GPR152, GPR153, GPR155, GPR156, GPR157, GPR158, GPR15LG, GPR160, GPR161, GPR162, GPR166P, GPR17, GPR171, GPR173, GPR176, GPR176-DT, GPR179, GPR18, GPR180, GPR183, GPR19, GPR199P, GPR20, GPR3,
GPR32, GPR33, GPR34, GPR35, GPR37, GPR37L1, GPR39, GPR4, GPR42, GPR45, GPR50, GPR55, GPR6, GPR62, GPR63, GPR65, GPR68, GPR78, GPR82, GPR84, GPR85, GPR87, GPR89P, GPRASP1, GPRASP2,
GPRASP3, GPRC5A, GPRC5B, GPRC5C, GPRC5D, GPRC5D-AS1, GPRIN1, GPRIN2, GPRIN3, GPS1, GPS2, GPS2P1, GPSM1, GPSM2, GPSM3, GPT, GPT2, GPX1, GPX2, GPX3, GPX4, GPX7, GPX8, GRAMD1A, GRAMD1B,
GRAMD1C, GRAMD2A, GRAMD2B, GRAMD4, GRAP2, GRASLND, GRB10, GRB14, GRB2, GRB7, GREB1, GREB1L, GREB1L-AS1, GREM1, GREM1-AS1, GREM2, GREP1, GRHL1, GRHL2, GRHL2-DT, GRHL3, GRHPR, GRIA2, GRIA3, GRIA4,
GRID1-AS1, GRID1-AS2, GRID2, GRIFIN, GRIK1, GRIK1-AS3, GRIK3, GRIK4, GRIN1, GRIN2A, GRIN2B, GRIN2C, GRIN2D, GRIN3A, GRIN3B, GRINA, GRIP1, GRIP2, GRIPAP1, GRK1, GRK2, GRK3, GRK3-AS1, GRK4, GRK5,
GRK5-AS1, GRK6, GRK7, GRM1, GRM2, GRM4, GRM5, GRM5-AS1, GRM5P1, GRM6, GRM7, GRM7-AS2, GRM8, GRM8-AS1, GRN, GRPEL1, GRPEL2, GRPR, GRSF1, GRTP1, GRTP1-AS1, GRWD1, GS1-204I12.4, GS1-24F4.2, GS1-279B7.1,
GSAP, GSC2, GSDMA, GSDMB, GSDMC, GSDMD, GSDME, GSE1, GSE1-AS1, GSEC, GSG1, GSG1L, GSG1L2, GSK3A, GSK3B, GSK3B-DT, GSKIP, GSN, GSN-AS1, GSPT1, GSPT2, GSR, GSS, GSTA3, GSTA4,
GSTA5, GSTA9P, GSTCD, GSTCD-AS1, GSTK1, GSTM1, GSTM2, GSTM3, GSTM4, GSTM5, GSTO1, GSTO2, GSTO3P, GSTP1, GSTT4, GSTZ1, GSX2, GTF2A1, GTF2A1-AS1, GTF2A1L, GTF2A2, GTF2B, GTF2E1, GTF2E2, GTF2F1,
GTF2F2, GTF2F2P2, GTF2H1, GTF2H2C, GTF2H3, GTF2H4, GTF2H5, GTF2I, GTF2I-AS1, GTF2IP1, GTF2IP12, GTF2IP15, GTF2IP4, GTF2IP9, GTF2IRD1, GTF2IRD1P1, GTF2IRD2B, GTF3A, GTF3AP2, GTF3C1, GTF3C2, GTF3C2-AS1, GTF3C2-AS2, GTF3C3, GTF3C4,
GTF3C5, GTF3C6, GTF3C6P3, GTPBP1, GTPBP2, GTPBP3, GTPBP4, GTPBP6, GTPBP8, GTSE1, GTSE1-DT, GTSF1, GTSF1L, GUCA1A, GUCA2A, GUCA2B, GUCD1, GUCY1A1, GUCY1A2, GUCY1B1, GUCY1B2, GUCY2D, GUCY2GP, GUF1, GUK1,
GULP1, GUSB, GUSBP1, GUSBP11, GUSBP2, GUSBP5, GVINP1, GVQW3, GXYLT1, GXYLT1P5, GXYLT1P7, GXYLT2, GYG1, GYG1P1, GYG2P2, GYPC, GYS1, GYS2, GZF1, GZMA, GZMB, GZMH, GZMM, GZMOP, H1-0,
H1-1, H1-10, H1-2, H1-3, H1-4, H1-5, H1-6, H1-7, H1-8, H1-9P, H2AC1, H2AC10P, H2AC11, H2AC12, H2AC13, H2AC14, H2AC15, H2AC16, H2AC17, H2AC20, H2AC21, H2AC25, H2AC2P, H2AC4, H2AC6,
H2AC7, H2AC8, H2AC9P, H2AJ, H2AL3, H2AP, H2AX, H2AZ1, H2AZ2, H2AZ2-DT, H2AZP7, H2BC1, H2BC10, H2BC11, H2BC12, H2BC13, H2BC14, H2BC15, H2BC16P, H2BC17, H2BC18, H2BC20P, H2BC21, H2BC26, H2BC27P,
H2BC2P, H2BC3, H2BC4, H2BC5, H2BC6, H2BC7, H2BC8, H2BC9, H2BP3, H2BW1, H2BW2, H3-3A, H3-3B, H3-4, H3-5, H3C1, H3C10, H3C11, H3C12, H3C13, H3C4, H3C6, H3C7, H3C8, H3C9P,
H3P11, H3P15, H3P17, H3P18, H3P19, H3P20, H3P25, H3P3, H3P33, H3P41, H3P42, H3P43, H3P45, H3P7, H3Y1, H3Y2, H4C1, H4C11, H4C12, H4C13, H4C16, H4C2, H4C3, H4C4, H4C5,
H4C6, H4C7, H4C8, H4C9, H6PD, HAAO, HABP2, HABP4, HACD1, HACD2, HACD3, HACD4, HACE1, HACL1, HACL2, HADH, HADHA, HADHAP1, HADHB, HAGH, HAGHL, HAGLR, HAL, HAMP, HAND1,
HAND2, HAND2-AS1, HAO2, HAO2-IT1, HAP1, HAPLN1, HAPLN2, HAPLN3, HAPLN4, HAPSTR1, HAPSTR2, HAR1B, HARBI1, HARS1, HARS2, HAS1, HAS2, HAS2-AS1, HAS3, HASPIN, HAT1, HAUS1, HAUS2, HAUS3, HAUS4,
HAUS5, HAUS5-DT, HAUS6, HAUS7, HAUS8, HAUS8P1, HAVCR1, HAVCR1P2, HAVCR2, HAX1, HBA1, HBB, HBE1, HBEGF, HBG2, HBM, HBP1, HBQ1, HBS1L, HBZP1, HCAR2, HCAR3, HCCS, HCCS-DT, HCFC1,
HCFC1R1, HCFC2, HCG11, HCG15, HCG18, HCG20, HCG22, HCG25, HCG27, HCG4P8, HCG9, HCK, HCLS1, HCN1, HCN2, HCN3, HCP5, HCRT, HCRTR1, HCRTR2, HCST, HDAC1, HDAC10, HDAC11, HDAC11-AS1,
HDAC2, HDAC3, HDAC4, HDAC4-AS1, HDAC5, HDAC6, HDAC7, HDAC8, HDAC9, HDC, HDDC2, HDDC3, HDGF, HDGFL1, HDGFL2, HDGFL3, HDHD2, HDHD3, HDHD5, HDHD5-AS1, HDIP1, HDLBP, HDX, HEATR1, HEATR3,
HEATR4, HEATR5A, HEATR5A-DT, HEATR5B, HEATR6, HEATR9, HEBP1, HEBP2, HECA, HECTD1, HECTD2, HECTD3, HECTD4, HECW1, HECW1-IT1, HECW2, HECW2-AS1, HEG1, HEIH, HELB, HELLS, HELQ, HELZ, HELZ2, HEMGN,
HEMK1, HEMK2, HENMT1, HEPACAM, HEPH, HEPHL1, HERC1, HERC2, HERC2P2, HERC3, HERC4, HERC5, HERC6, HERPUD1, HERPUD2, HERPUD2-AS1, HES1, HES2, HES3, HES4, HES6, HES7, HESX1, HEXA, HEXA-AS1,
HEXB, HEXD, HEXIM1, HEXIM2, HEXIM2-AS2, HEY1, HEY2, HEY2-AS1, HEYL, HFE, HFM1, HGD, HGF, HGFAC, HGH1, HGS, HGSNAT, HHAT, HHATL, HHATL-AS1, HHEX, HHIP, HHIP-AS1, HHIPL1, HHIPL2,
HHLA1, HHLA2, HIBADH, HIBCH, HIC1, HID1, HID1-AS1, HIF1A, HIF1A-AS3, HIF1AN, HIF3A, HIGD1A, HIGD1AP13, HIGD1B, HIGD1C, HIGD2A, HIGD2B, HIKESHI, HIKESHIP2, HILPDA, HILPDA-AS1, HINFP, HINT1, HINT2, HINT3,
HIP1, HIP1R, HIPK1, HIPK1-AS1, HIPK2, HIPK3, HIRA, HIRIP3, HISLA, HIST1H3B, HIST1H3C, HIST2H2AA3, HIST2H2AA4, HIVEP1, HIVEP2, HIVEP3, HJURP, HJV, HK1, HK2, HK2-DT, HK3, HKDC1, HLA-A, HLA-B,
HLA-C, HLA-DMA, HLA-DMB, HLA-DOA, HLA-DOB, HLA-DPA1, HLA-DPB1, HLA-DPB2, HLA-DQA1, HLA-DQA2, HLA-DQB1, HLA-DQB2, HLA-DRA, HLA-DRB1, HLA-DRB5, HLA-DRB6, HLA-E, HLA-F, HLA-F-AS1, HLA-H, HLA-J, HLA-K, HLA-L, HLA-V, HLCS,
HLCS-AS1, HLF, HLMR1, HLTF, HLTF-AS1, HLX, HLX-AS1, HM13, HM13-AS1, HM13-IT1, HMBOX1, HMBS, HMCES, HMCN1, HMCN2, HMG20A, HMG20B, HMGA1, HMGA2, HMGA2-AS1, HMGB1, HMGB1P19, HMGB1P35, HMGB1P46, HMGB1P49,
HMGB1P50, HMGB1P7, HMGB2, HMGB3, HMGB3P18, HMGB3P22, HMGB3P27, HMGB3P29, HMGB3P4, HMGB4, HMGCL, HMGCLL1, HMGCR, HMGCS1, HMGCS2, HMGN1, HMGN1P13, HMGN1P15, HMGN1P16, HMGN1P32, HMGN1P33, HMGN1P5, HMGN1P6, HMGN1P8, HMGN2,
HMGN2P26, HMGN3, HMGN3-AS1, HMGN4, HMGN5, HMGXB3, HMGXB4, HMHB1, HMMR, HMOX1, HMOX2, HMSD, HMX1, HMX2, HNF1A, HNF1A-AS1, HNF1B, HNF4A, HNF4A-AS1, HNF4G, HNMT, HNRNPA0, HNRNPA1, HNRNPA1P21, HNRNPA1P23,
HNRNPA1P34, HNRNPA1P45, HNRNPA1P49, HNRNPA1P57, HNRNPA2B1, HNRNPA3, HNRNPA3P10, HNRNPA3P12, HNRNPA3P14, HNRNPA3P15, HNRNPA3P17, HNRNPAB, HNRNPC, HNRNPCP8, HNRNPD, HNRNPDL, HNRNPF, HNRNPH1, HNRNPH2, HNRNPH3, HNRNPK, HNRNPKP1, HNRNPKP2, HNRNPKP3, HNRNPL,
HNRNPLL, HNRNPM, HNRNPR, HNRNPU, HNRNPUL1, HNRNPUL2, HNRNPUL2-BSCL2, HOGA1, HOMER1, HOMER2, HOMER3, HOMEZ, HOOK1, HOOK2, HOOK3, HOPX, HORMAD1, HORMAD1P1, HORMAD2, HORMAD2-AS1, HOTAIR, HOTAIRM1, HOXA-AS3, HOXA1, HOXA10,
HOXA10-AS, HOXA10-HOXA9, HOXA11, HOXA11-AS, HOXA13, HOXA2, HOXA3, HOXA4, HOXA5, HOXA6, HOXA7, HOXA9, HOXB-AS1, HOXB-AS3, HOXB-AS4, HOXB13, HOXB2, HOXB3, HOXB4, HOXB5, HOXB6, HOXB7, HOXB8, HOXB9, HOXC-AS1,
HOXC-AS2, HOXC10, HOXC11, HOXC12, HOXC13, HOXC13-AS, HOXC4, HOXC5, HOXC6, HOXC8, HOXC9, HOXD1, HOXD10, HOXD11, HOXD13, HOXD3, HOXD4, HOXD8, HOXD9, HP, HP1BP3, HPAT5, HPCA, HPCAL1, HPCAL4,
HPD, HPDL, HPF1, HPGD, HPN, HPN-AS1, HPR, HPRT1, HPRT1P3, HPS1, HPS3, HPS4, HPS5, HPS6, HPSE, HPSE2, HPX, HR, HRAS, HRC, HRCT1, HRG, HRH1, HRH2, HRH3,
HRH4, HRK, HROB, HS1BP3, HS1BP3-IT1, HS2ST1, HS3ST1, HS3ST2, HS3ST3B1, HS3ST5, HS3ST6, HS6ST1, HS6ST2, HS6ST2-AS1, HS6ST3, hsa-mir-423, HSBP1, HSBP1L1, HSCB, HSD11B1, HSD11B1-AS1, HSD11B1L, HSD11B2, HSD17B1, HSD17B1-AS1,
HSD17B10, HSD17B11, HSD17B12, HSD17B14, HSD17B1P1, HSD17B2, HSD17B3, HSD17B4, HSD17B6, HSD17B7, HSD17B7P2, HSD17B8, HSD3B2, HSD3B7, HSD3BP2, HSD52, HSDL1, HSDL2, HSF1, HSF2, HSF2BP, HSF4, HSFY1P1, HSH2D, HSP90AA1,
HSP90AB1, HSP90AB2P, HSP90AB3P, HSP90B1, HSP90B2P, HSPA12A, HSPA12A-AS1, HSPA13, HSPA14, HSPA1A, HSPA1B, HSPA1L, HSPA2, HSPA2-AS1, HSPA4, HSPA4L, HSPA5, HSPA5-DT, HSPA5P1, HSPA6, HSPA7, HSPA8, HSPA8P13, HSPA8P3, HSPA8P4,
HSPA9, HSPB1, HSPB2, HSPB2-C11orf52, HSPB3, HSPB6, HSPB8, HSPB8-AS1, HSPB9, HSPBAP1, HSPBAP1P1, HSPBP1, HSPD1, HSPD1P10, HSPD1P12, HSPD1P14, HSPE1, HSPE1-MOB4, HSPE1P22, HSPG2, HSPH1, HTATIP2, HTATSF1, HTD2, HTR1A,
HTR1B, HTR1D, HTR2A, HTR2B, HTR3A, HTR3D, HTR3E, HTR3E-AS1, HTR4, HTR5A, HTR5A-AS1, HTR6, HTR7, HTR7P1, HTRA1, HTRA2, HTRA3, HTRA4, HTT, HTT-AS, HUNK, HUS1, HUS1B, HUWE1, HVCN1,
HYAL1, HYAL2, HYAL3, HYAL4, HYCC1, HYCC2, HYDIN, HYI, HYI-AS1, HYKK, HYLS1, HYMAI, HYOU1, HYPK, IAH1, IARS1, IARS2, IARS2P1, IBA57, IBA57-DT, IBSP, IBTK, ICA1, ICA1L, ICAM1,
ICAM2, ICAM3, ICAM4, ICAM4-AS1, ICAM5, ICE1, ICE2, ICE2P2, ICMT, ICMT-DT, ICOS, ID1, ID2, ID2-AS1, ID3, ID4, IDE, IDH1, IDH1-AS1, IDH2, IDH3A, IDH3B, IDH3G, IDI1, IDI2-AS1,
IDNK, IDO1, IDO2, IDS, IDUA, IER2, IER3, IER3IP1, IER5, IER5L, IFFO1, IFFO2, IFI16, IFI27, IFI27L1, IFI27L2, IFI30, IFI35, IFI44, IFI44L, IFI6, IFIH1, IFIT1, IFIT2, IFIT3,
IFIT5, IFITM1, IFITM10, IFITM2, IFITM3, IFITM3P2, IFITM4P, IFITM9P, IFNA1, IFNA13, IFNA14, IFNA2, IFNA20P, IFNA5, IFNA6, IFNAR1, IFNAR2, IFNAR2-IL10RB, IFNB1, IFNG, IFNG-AS1, IFNGR1, IFNGR2, IFNL1, IFNL4,
IFNL4P1, IFNLR1, IFNNP, IFNWP18, IFNWP19, IFNWP5, IFRD1, IFRD2, IFT122, IFT140, IFT172, IFT20, IFT22, IFT25, IFT27, IFT38, IFT43, IFT46, IFT52, IFT54, IFT56, IFT57, IFT70A, IFT70B, IFT74,
IFT74-AS1, IFT80, IFT81, IFT88, IFTAP, IGBP1, IGBP1C, IGBP1P3, IGDCC3, IGDCC4, IGF1, IGF1R, IGF2, IGF2BP1, IGF2BP2, IGF2BP2-AS1, IGF2BP3, IGF2R, IGFALS, IGFBP1, IGFBP2, IGFBP3, IGFBP4, IGFBP5, IGFBP6,
IGFBP7, IGFBP7-AS1, IGFL1, IGFL2, IGFL2-AS1, IGFL3, IGFL4, IGFLR1, IGFN1, IGHA1, IGHA2, IGHD1-14, IGHD1-26, IGHD2-15, IGHD2-2, IGHD2-8, IGHD3-10, IGHD3-16, IGHD3-3, IGHD3-9, IGHD4-11, IGHD4-17, IGHD4-23, IGHD5-12, IGHD6-13,
IGHD6-19, IGHD6-25, IGHD7-27, IGHJ1, IGHJ1P, IGHJ2, IGHJ3P, IGHJ6, IGHM, IGHMBP2, IGHV1-24, IGHV1-3, IGHV1-46, IGHV2-5, IGHV3-11, IGHV3-13, IGHV3-16, IGHV3-21, IGHV3-23, IGHV3-25, IGHV3-30-2, IGHV3-32, IGHV3-35, IGHV3-37, IGHV3-63,
IGHV3-64, IGHV3-65, IGHV3-71, IGHV3-72, IGHV3-73, IGHV3-75, IGHV5-51, IGHV6-1, IGHV7-34-1, IGHV7-56, IGHV7-81, IGHVII-22-1, IGHVII-26-2, IGHVII-28-1, IGHVII-30-1, IGHVII-30-21, IGHVII-33-1, IGHVII-44-2, IGHVII-49-1, IGHVII-53-1, IGHVII-60-1, IGHVII-62-1, IGHVII-65-1, IGHVIII-13-1, IGHVIII-2-1,
IGHVIII-25-1, IGHVIII-26-1, IGHVIII-47-1, IGHVIII-5-2, IGHVIII-67-2, IGHVIII-76-1, IGKC, IGKJ4, IGKJ5, IGKV1-8, IGKV1D-43, IGKV1D-8, IGKV2-18, IGKV2-30, IGKV2D-30, IGKV2D-40, IGKV3-20, IGKV4-1, IGLC1, IGLC4, IGLJ4, IGLJ5, IGLJCOR18, IGLL1, IGLL3P,
IGLV1-36, IGLV1-44, IGLV1-47, IGLV1-51, IGLV10-54, IGLV11-55, IGLV2-33, IGLV2-8, IGLV3-17, IGLV3-19, IGLV3-21, IGLV3-22, IGLV3-25, IGLV3-32, IGLV3-6, IGLV3-7, IGLV4-60, IGLV4-69, IGLV5-37, IGLV6-57, IGLV7-43, IGLV7-46, IGLV8-61, IGLV9-49, IGLVI-42,
IGLVI-68, IGLVI-70, IGLVIV-53, IGLVIV-65, IGLVV-58, IGLVV-66, IGSF1, IGSF10, IGSF11, IGSF11-AS1, IGSF21, IGSF22, IGSF23, IGSF3, IGSF5, IGSF6, IGSF8, IGSF9, IGSF9B, IHO1, IK, IKBIP, IKBKB, IKBKB-DT, IKBKE,
IKBKE-AS1, IKBKG, IKZF1, IKZF2, IKZF3, IKZF4, IKZF5, IL10, IL10RA, IL10RB, IL11, IL11RA, IL12A, IL12A-AS1, IL12B, IL12RB1, IL12RB2, IL13, IL13RA1, IL15, IL15RA, IL16, IL17A, IL17B, IL17C,
IL17D, IL17F, IL17RA, IL17RB, IL17RC, IL17RD, IL17RE, IL17REL, IL18, IL18BP, IL18R1, IL18RAP, IL19, IL1A, IL1B, IL1R1, IL1R1-AS1, IL1R2, IL1RAP, IL1RAPL1, IL1RAPL2, IL1RN, IL2, IL20, IL20RA,
IL20RB, IL21, IL21R, IL22RA1, IL23A, IL23R, IL24, IL25, IL27, IL27RA, IL2RA, IL2RB, IL2RG, IL31RA, IL32, IL33, IL33R, IL34, IL36G, IL36R, IL36RN, IL37, IL38, IL3RA, IL4,
IL40, IL4I1, IL4R, IL5, IL5RA, IL6, IL6-AS1, IL6R, IL6R-AS1, IL6RP1, IL6ST, IL6ST-DT, IL7, IL7R, IL9, IL9R, IL9RP2, IL9RP4, IL9RP5, IL9RP6, ILDR1, ILDR2, ILF2, ILF3, ILF3-DT,
ILK, ILKAP, ILRUN, ILRUN-AS1, IMMP1L, IMMP1LP3, IMMP2L, IMMT, IMMTP1, IMP3, IMP3P2, IMP4, IMPA1, IMPA2, IMPACT, IMPDH1, IMPDH2, IMPG1, INA, INAFM1, INAFM2, INAVA, INCA1, INCENP, INF2,
ING1, ING2, ING2-DT, ING3, ING4, ING5, INGX, INHA, INHBA, INHBA-AS1, INHBC, INHBE, INIP, INKA1, INKA2, INKA2-AS1, INMT, INO80, INO80B, INO80B-WBP1, INO80C, INO80D, INO80E, INPP1, INPP4A,
INPP4B, INPP5A, INPP5B, INPP5D, INPP5E, INPP5F, INPP5J, INPP5K, INPPL1, INS, INS-IGF2, INSIG1, INSIG1-DT, INSIG2, INSL3, INSL4, INSL5, INSL6, INSM2, INSR, INSRR, INSYN1, INSYN2A, INSYN2B, INTS1
